Organism: Homo sapiens
Source: Enrichr library ARCHS4 TFs Coexp
Set type: genes whose expression correlates most with the named gene across public RNA-seq samples
Resource: http://amp.pharm.mssm.edu/archs4

Genes (299):
TPTEP1, RP5-1063M23.3, ATP5F1AP10, ACOT11, PGBD2, KYNU, RPAP2, TIGD1, UTS2B, MCF2L2, HSD17B2, RP11-402K9.1, FBXL2, CCDC30, SLC4A5, CRYBB2P1, HELB, HYKK, GALR1, SRD5A1, TOGARAM2, TRIM4, GOLGA2P5, PRDM7, RDH16,
STK33, KIR3DX1, INO80C, FNTA, RP11-749H20.3, RASEF, CECR7, RP11-386I23.1, AC004076.7, SLC14A2, ZC3H11D, CSTPP1, TBC1D32, LINC00680, ELOC, LHFPL5, CHMP1B2P, RP11-526A4.1, EFCAB3, HLA-L, ORC4, KCNV1, FOXD4L5, ALG10B, ZNF621,
C12orf60, SCART1, KLF8, MRPS5, SPEF2, GADL1, KCNB1, B4GALNT2, RP1-274L7.4, TMEM182, SULT1B1, ZNF670-ZNF695, ANKLE1, CFAP54, MAB21L3, C12orf76, CATSPERB, GH1, TMEM116, OPRM1, XRCC2, ASTN2, CCDC169, ZNF714, ACKR2,
KIAA1328, RP11-124L9.2, AMN1, TCAF2, RP11-47I22.4, DYNAP, ARHGAP28, ATP10B, ROCK1P1, APOL4, EPB41L4A, POTEC, MBD5, SETMAR, ZNF37BP, ZNF471, ALPK1, ANKRD20A19P, MYLK3, GSG1, RP11-646I6.3, KCNJ5, LECT2, DELEC1, SPATA6L,
RP11-153M7.3, CTD-2554C21.2, ADAM32, SPTLC3, OR11A1, DNAJC10, REDIC1, ASB3, SHPRH, PRDM5, CFAP92, PPIAL4G, DNM1P51, CNTNAP3B, PKD1L2, TPH2, FAM241A, CCDC122, ZDHHC15, AL023806.1, ZNF280D, RP11-9J18.1, ODF2L, CYP3A5, SCAF11,
FOXL2NB, ANKRD36BP2, SKINT1L, LCLAT1, SZT2, TMEM45A, WDPCP, NEDD4, ATXN3, AC008072.1, TPTE2P2, OLA1P3, CDKL5, GSTO2, CEP43, LINC02898, TTC34, TFPI, GRAMD4P3, ANKEF1, FAM111B, TEX9, SLC35D4, AGO3, FAM228B,
TEX35, BLOC1S6, WHAMMP3, LCN15, ZNF333, PLEKHA5, C2orf92, ADAMTSL3, CCDC90B, LLPH, INSL6, RP11-455G16.1, RP1-76C18.1, AP4S1, ASB4, KCNE4, INTU, CCDC144A, BMS1P17, PACRGL, DPY19L2P2, CYB5R4, GPR137C, RP11-484L7.2, FSIP2,
AKR1B15, SHISA9, FCRL5, AC024560.3, RP11-381O7.3, ZSCAN30, RP11-74M13.4, GLIPR1L2, IGFL4, ZNF814, RGSL1, CALHM5, PEAK1, MYORG, HTN3, RP11-453N18.1, PCDHA4, RSPRY1, EFCAB12, CTD-2311M21.2, RP11-226E21.4, C4BPB, AP002962.1, FGGY, XAF1,
PATE4, C2orf81, TMC2, RANBP17, UNC80, NFX1, HTN1, PUS7L, CA5B, FAM47E, CYSLTR1, DMAC2L, TRAPPC3L, CYB5R5, SLC22A25, DDHD1, HNRNPA1P54, MMS22L, RP11-308D16.2, NXNL2, CCDC125, HTRA4, FRK, GLB1L3, ABCA9,
ALG11, ASPA, GTF2IP7, CCDC171, RP11-307A17.2, C4orf36, RAD51D, ZNF667, PPIP5K2, GYG2P1, ATP9B, PPP5D1P, RP5-1000K24.2, SFT2D2, KIAA2012, CAPS2, TMEM212, WTIP, FER, INTS6, N4BP2L2, RP11-536C10.3, SULT1C5P, NPAP1, CCDC144BP,
EFHC1, CYP46A1, RPS4XP5, ZNF292, HLA-DQA1, RP11-574M7.1, ARL17A, PARP15, NOPCHAP1, LDHAL6CP, IQCF3, EIF4E, TTC7B, ZNF519, MIPOL1, NME7, CFAP69, POU5F2, SLFN12L, ZNF37A, ZNF562, EFCAB6, USP33, FGF13, RP11-10O17.1,
CLN5, MTRFR, PCSK5, SHC4, FTO, SUCLG2P4, MORC4, CMSS1, REXO1L1P, UGGT2, SFXN2, ERVW-1, GNRHR2, ZNF891, AC007326.1, VPS13B, KLRD1, ZNF780A, EFCAB5, DNTTIP2, ANKRD20A3P, CCDC148, EPPIN, BEND6

Gene list: ZNF480 human tf ARCHS4 coexpression
